resistance to chemicals: normal (benomyl)
Saccharomyces cerevisiae S288C, Saccharomyces Genome Database phenotype annotations

Parent terms: is a resistance to chemicals: normal

Genes whose perturbation gives this phenotype (2):
- SGO1 (Sgo1p): reduction of function, classical genetics PMID:32810145
- SRP1 (karyopherin alpha): conditional, classical genetics, permissive temperature (25°C) PMID:18984568
